Organism: Rattus norvegicus
Source: miEAA, KEGG mature

microRNAs (17):
- rno-let-7a-5p
- rno-miR-1-3p
- rno-miR-107-3p
- rno-miR-138-5p
- rno-miR-140-5p
- rno-miR-145-5p
- rno-miR-181a-5p
- rno-miR-181d-3p
- rno-miR-19b-3p
- rno-miR-200a-3p
- rno-miR-27a-3p
- rno-miR-30c-5p
- rno-miR-34a-5p
- rno-miR-378a-3p
- rno-miR-499-5p
- rno-miR-93-5p
- rno-miR-9a-5p

microRNA set: Glucagon signaling pathway
